Abnormal Frontal Lobe Morphology MP:0000798
Mus musculus, Enrichr library MGI Mammalian Phenotype Level 4 2024

Set type: genes associated with a phenotype
Resource: http://www.informatics.jax.org/

Genes (13):
- Tardbp (TAR DNA binding protein)
- Mapk8ip3 (mitogen-activated protein kinase 8 interacting protein 3)
- Fes (Fes proto-oncogene, tyrosine kinase)
- Wnt1 (WNT family member 1)
- Grn (granulin)
- Chmp2b (charged multivesicular body protein 2B)
- Manba (mannosidase, beta A, lysosomal)
- Rb1 (RB transcriptional corepressor 1)
- Atp7b (ATPase, copper transporting, beta polypeptide)
- Fgf2 (fibroblast growth factor 2)
- Vcp (valosin containing protein)
- Chd7 (chromodomain helicase DNA binding protein 7)
- Sod2 (superoxide dismutase 2, mitochondrial)
